MP_ABNORMAL_PANCREATIC_EPSILON_CELL_MORPHOLOGY
Mus musculus, MSigDB 2026.2.Mm, Mammalian Phenotype Ontology

any structural anomaly of the endocrine cells found in the Islets of Langerhans that produce the hormone ghrelin

Exact source: MP:0009189

Members (5):
- Insm1 (insulinoma-associated 1)
- Tle3 (transducin-like enhancer of split 3)
- Nkx2-2 (NK2 homeobox 2)
- Pdx1 (pancreatic and duodenal homeobox 1)
- Glis3 (GLIS family zinc finger 3)
